Set: PMC5740759-40246 2017 131 MOESM1 ESM.xlsx-Table S2-HSF1 CanSig Genes-HSF1-CanSig HSF1
Species: Homo sapiens
Database: Enrichr library Rummagene transcription factors
Study: PMC5740759
Set type: gene sets mined from supplementary tables of open-access papers
Resource: https://rummagene.com/

Genes (470):
AANAT, ABCC5, ABHD3, ACER2, ACOT7, ADAMTS13, ADAT2, ADGRG1, AGBL5, AHSA1, AK3, AK4, AK4P3, ALG10, ALG10B, ALOXE3, ANAPC2, ANG, ANGEL1, ANKRD13D, APP, ARHGAP45, ARTN, ATF3, ATL3,
ATP2C1, ATP6V1A, ATXN1, AZIN1, B3GALNT2, B3GNT2, B4GAT1, BAG3, BAHD1, BANF1, BCL10, BCO2, BMF, BMS1, BRF2, BRMS1, BRMS1L, CACYBP, CALHM2, CALM1, CAP2, CAV2, CAVIN3, CBX3, CCDC117,
CCDC57, CCDC97, CCNL1, CCT3, CCT4, CCT5, CCT6A, CCT7, CCT8, CDC73, CDK3, CDKL3, CELSR1, CENPA, CENPT, CES1, CES1P1, CES2, CGAS, CHCHD10, CHD3, CHORDC1, CIAPIN1, CIPC, CKS2,
CLIP4, CLU, CMBL, CNN2, COASY, COMMD2, COPA, COPS7A, COQ8B, COQ9, COX16, CPSF1, CRELD1, CRY1, CRYZ, CSF3, CUEDC1, CUL4A, CWC27, CYP24A1, D2HGDH, DARS1, DCAF17, DCPH1, DEDD2,
DGKE, DHX8, DNAJA1, DNAJA4, DNAJB1, DNAJB4, DNAJB5, DNAJB6, DNPH1, DPAGT1, DPCD, DPY19L4, DRAP1, DTX2, DTX4, EARS2, EEF1G, EFCAB7, EIF1AD, EIF4A2, EMC1, ENGASE, ENTR1, ENY2, EWSR1,
FBXO15, FBXO31, FBXO45, FBXO47, FBXO5, FEM1B, FGD6, FKBP4, FMC1, FMC1-LUC7L2, FRA10AC1, FRMD8, FRMD8P1, FRS3, FXR1, GABRE, GALT, GFM2, GLA, GNA15, GOLGA3, GPBP1, GPR4, GPT, GRIFIN,
GTF2F1, GTF3C3, GTPBP1, GUSB, HAO2, HEATR6, HELQ, HNRNPA2B1, HNRNPH3, HPS4, HRNR, HSF1, HSP90AA1, HSP90AA4P, HSP90AB1, HSP90AB3P, HSPA4, HSPA4L, HSPA8, HSPB1, HSPB9, HSPD1, HSPE1, HSPH1, HUS1,
HYPK, IFNGR2, IFT122, IFT46, IGHMBP2, IL11RA, IMP4, IPO4, IRF4, ITGB3BP, JMJD6, JOSD1, JRK, KANSL1L, KAT2A, KAT7, KBTBD7, KCNIP3, KDF1, KDM1A, KDM3B, KHK, KIF21A, KIFC2, KIZ,
KLC1, KLF10, KLHL25, KLHL26, KMT2A, KMT2B, KMT2D, KNTC1, KPNA1, KREMEN2, LASP1, LCE1B, LCE1C, LCE1E, LMNB2, LRP12, LRRC27, LRRC59, LSM4, LTBP4, LY6K, LZIC, MAF1, MAP2K2, MAP3K7CL,
MAP7D1, MAT2A, MBD4, MBOAT2, MBOAT7, MCM2, MCU, MDH2, MED23, METTL23, METTL8, METTL9, MICOS10-NBL1, MIDEAS, MLX, MMP11, MOB4, MORC4, MORF4L2, MROH6, MRPL13, MRPL16, MRPL18, MRPL21, MRPL24,
MRPL49, MRPS18C, MRPS23, MRPS6, MRTO4, MTCH1, MUL1, MYL6, MYL6B, N4BP2L2, NAA50, NAT8, NAT8B, NBL1, NBN, NCOR1, NCSTN, NDOR1, NDRG1, NDUFA12, NECAP2, NEIL2, NGRN, NMNAT1, NMT2,
NOP2, NOSIP, NR0B2, NSA2, NSFL1C, NUDC, NUDCD1, NUF2, NUTF2, ODAD3, OPA3, OSGIN1, P4HA2, PABPC1, PABPC3, PAPOLA, PAQR4, PARD6B, PBLD, PCBD1, PCGF2, PCID2, PEX3, PFAS, PGAM5,
PGK1, PIGL, PLEC, PMEPA1, PMPCA, PMVK, PNRC2, POFUT3, POLD4, POLG, POLL, POLR2L, POLR3B, POLR3E, PPM1A, PPP6R1, PRADC1, PRAF2, PRDX5, PRKCSH, PRKD2, PRRG2, PSMB3, PSMD3, PSPH,
PTEN, PTGES3, PTOV1, PTP4A2, PUF60, RAB11B, RAB34, RAB39A, RAB43, RABGAP1L, RANBP10, RANBP2, RANGAP1, RBM25, REXO4, RHBDD2, RHBDD3, RMND1, RNASE4, RPH3AL, RPL13, RPL18, RPL29, RPS2, RPS5,
RPS7, RRAD, RSRC2, S100A14, S100A16, SACK1E, SACM1L, SARAF, SCFD1, SECISBP2, SELENOW, SERINC4, SERPINB8, SERPINH1, SF3A3, SHARPIN, SHF, SLC25A45, SLC27A4, SLC33A2, SLC45A4, SLC5A3, SLC9A1, SLX9, SNAP23,
SNX3, SOS1, SPATA21, SPECC1, SPHK2, SPPL2B, SPR, SREK1IP1, SRRD, SRSF7, ST13, ST13P4, ST13P5, STAT6, STIP1, STK40, STX16, STX18, STYXL1, SUGT1, SYNGR2, TACR1, TAF7, TBC1D10B, TBC1D13,
TBL3, TCP1, TCTN1, TECR, TEX19, TIAL1, TIMM21, TM2D3, TM9SF4, TMED3, TMEM203, TMEM222, TMEM259, TMEM95, TNPO3, TPD52, TPD52L2, TPT1, TPT1P8, TRA2B, TRAF3, TRAPPC3, TRAPPC9, TRIB3, TRIM41,
TRIM52, TRIM7, TRMO, TRMT112, TSACC, TSEN34, TSNAXIP1, TSPAN4, TYW3, UBASH3A, UBB, UBC, UBE2B, UBE2D3, UBE2I, UBE2O, UBFD1, UBL7, UBQLN1, UNC13D, USP30, USPL1, UTP11, VAV1, VEZT,
VIP, VIPAS39, VPS51, VRK3, WDR38, WDR45, WDR53, XPNPEP3, ZBTB25, ZCCHC2, ZFAND2A, ZFP36L2, ZFTRAF1, ZNF180, ZNF207, ZNF250, ZNF467, ZNF473, ZNF526, ZSCAN22
